neural crest cell fate specification
Macaca mulatta, Gene Ontology annotations

The process in which a cell becomes capable of differentiating autonomously into a neural crest cell in an environment that is neutral with respect to the developmental pathway; upon specification, the cell fate can be reversed.

Identifier: GO:0014036
Parent terms: is a stem cell fate specification; part of neural crest cell fate commitment
Aspect: biological process
Evidence codes: IEA electronic annotation; ISS sequence or structural similarity

Genes annotated directly (2):
- SOX9 (SRY-box transcription factor 9): involved in, ISS
- GSC (goosecoid homeobox): involved in, IEA
